# actin filament binding

Organism: Caenorhabditis elegans
Source: Gene Ontology annotations
Aspect: molecular function
Evidence codes: IBA biological aspect of ancestor; IC inferred by curator; IDA direct assay; IEA electronic annotation; IPI physical interaction; ISS sequence or structural similarity; TAS traceable author statement

Binding to an actin filament, also known as F-actin, a helical filamentous polymer of globular G-actin subunits.

Genes annotated directly (23):
- cap-2 (F-actin-capping protein subunit beta): enables, IDA PMID:8257793; IBA
- nlr-1 (Neurexin like receptor 1): enables, IDA PMID:33238150
- inx-3 (Innexin-3): enables, IDA PMID:33238150
- ttn-1 (Ig-like domain-containing protein;Titin;Titin homolog): enables, IPI with UniProtKB:P68135 PMID:20346955
- arx-5 (putative actin-related protein 2/3 complex subunit 3): contributes to, IBA
- unc-115 (Actin-binding lim zn-finger protein limatin involved in axon guidance): enables, IDA PMID:12506000; IBA
- arx-2 (Actin-related protein 2): contributes to, IBA
- frg-1 (Protein FRG1 homolog): enables, IDA PMID:20215405
- fhod-1 (FH1/FH2 domain-containing protein 3;FH1/FH2 domain-containing protein 3-like;Formin HOmology Domain): enables, ISS; IBA
- F53E2.2 (Actin-depolymerizing factor 1): enables, IDA PMID:10225951; IDA PMID:10379837; IDA PMID:11901171; IDA PMID:8107682; 1 more
- gsnl-1 (Gelsolin-like protein 1): enables, IDA PMID:18640981; IDA PMID:20392036; IEA; IBA
- unc-53 (Adapter protein unc-53;Calponin-homology (CH) domain-containing protein): enables, TAS PMID:12091307
- nab-1 (Neurabin-1): enables, IBA; ISS PMID:17151015
- arx-1 (Actin-related protein 3): contributes to, IBA
- ani-1 (Anillin-like protein 1): enables, IDA PMID:25843030; ISS PMID:15930113
- unc-9 (Innexin;Innexin unc-9): enables, IDA PMID:33238150
- unc-78 (Actin-interacting protein 1): enables, IDA PMID:12953066; IBA
- unc-70 (Spectrin beta chain): enables, IBA; IEA
- lev-11 (Levamisole resistant protein 11;Tropomyosin;Tropomyosin isoforms a/b/d/f;Tropomyosin isoforms c/e): enables, IDA PMID:11901171; IBA
- unc-94 (Tropomodulin): enables, IC PMID:18984629
- unc-54 (Myosin-4): enables, IDA PMID:140764; IEA; IBA
- hmp-1 (Alpha-catenin-like protein hmp-1;Vinculin): enables, IDA PMID:23271732; IEA; IBA
- add-1 (Adducin-related protein 1;Class II aldolase/adducin N-terminal domain-containing protein): enables, IBA; ISS PMID:22307086

Genes annotated directly: enables, IBA (44):
add-2, aipl-1, arx-4, arx-6, atn-1, C18C4.7, cap-1, clik-1, clik-2, cor-1, cpn-1, cpn-2, cpn-3, cpn-4, D2096.11, dbn-1, ehbp-1, F10G8.8, F39G3.3, F42H10.3, F54F2.7, fozi-1, frl-1, hcp-2, hipr-1,
hum-7, ifas-1, ifas-2, ifas-3, ipla-2, ipla-3, M116.5, nmy-3, pes-7, pod-1, samp-1, sma-1, spc-1, spc-2, tag-138, tag-273, twf-2, unc-87, W02H5.2

Genes annotated directly: enables, IEA (8):
deb-1, fln-1, tln-1, hum-8, fln-2, spe-15, ctn-1, plst-1

Genes annotated directly: enables, IEA; IBA (9):
myo-6 myo-5 nmy-2 viln-1 myo-1 nmy-1 myo-2 fli-1 myo-3

Identifier: GO:0051015
Synonyms: F-actin binding
Parent terms: is a actin binding; is a protein-containing complex binding
